# ANXA7

Organism: Homo sapiens
Source: miEAA, miRTarBase mature

microRNAs (4):
hsa-miR-324-5p, hsa-miR-10b-5p, hsa-miR-122-5p, hsa-miR-196a-5p
